pigment metabolic process involved in pigmentation
Danio rerio, Gene Ontology annotations

The chemical reactions and pathways involving a pigment, any general or particular coloring matter in living organisms, resulting in the deposition or aggregation of pigment in an organism, tissue or cell.

Identifier: GO:0043474
Parent terms: is a pigment metabolic process; part of pigmentation
Child terms with annotated genes: pigment metabolic process involved in developmental pigmentation (1)
Aspect: biological process
Evidence codes: IBA biological aspect of ancestor

Genes annotated directly (1):
- mfsd12a (major facilitator superfamily domain containing 12a): involved in, IBA

Further genes annotated to more specific terms (1):
- bbs4 (Bardet-Biedl syndrome 4)
